# Andrographolide

Organism: Homo sapiens
Source: DSigDB
Evidence: PubChem bioassay activity

Targets (3):
- STK33 (serine/threonine kinase 33)
- AR (androgen receptor): Ratio Potency (uM) 8.98795 uM; AR Potency (uM) 29.8493 uM
- TDP1 (tyrosyl-DNA phosphodiesterase 1): Potency 2.6609 uM; Potency 2.9855 uM
